Disease: granular corneal dystrophy
Species: Rattus norvegicus
Database: Rat Genome Database disease ontology annotations
Description: An epithelial-stromal TGFBI dystrophy that is characterized by progressive accumulation of deposits within the layers of the cornea.
Identifier: DOID:12318
Parent terms: is a autosomal dominant disease; is a epithelial-stromal TGFBI dystrophy
Child terms with annotated genes: granular corneal dystrophy 2 (1); granular corneal dystrophy 1 (1)
Evidence codes: ISO sequence orthology

Genes annotated directly (1):
- Tgfbi (transforming growth factor, beta induced): ISO from ClinVar PMID:28492532
